# regulation of endoplasmic reticulum tubular network organization (GO:1903371)

Organism: Mus musculus
Source: miEAA, GO Annotations indirect mature

microRNAs (12):
- mmu-miR-186-5p
- mmu-miR-19b-3p
- mmu-miR-223-3p
- mmu-miR-301b-3p
- mmu-miR-3065-5p
- mmu-miR-3074-5p
- mmu-miR-30e-5p
- mmu-miR-3103-3p
- mmu-miR-3113-5p
- mmu-miR-340-5p
- mmu-miR-691
- mmu-miR-7b-5p
